GO term: phosphatidylcholine lysophospholipase A1 activity
Species: Mus musculus
Database: Gene Ontology annotations
Description: Catalysis of the reaction: a 1-acyl-sn-glycero-3-phosphocholine + H2O = a fatty acid + H+ + sn-glycerol 3-phosphocholine.
Identifier: GO:0004622
Synonyms: phosphatidylcholine lysophospholipase A1-type activity
Parent terms: is a lysophospholipase A1 activity
Aspect: molecular function
Evidence codes: EXP inferred from experiment; IBA biological aspect of ancestor; IDA direct assay; IEA electronic annotation; ISO sequence orthology; ISS sequence or structural similarity

Genes annotated directly (14):
- Pnpla6 (patatin-like phospholipase domain containing 6): enables, IDA PMID:18086666; IEA; IBA; ISO
- Lypla1 (lysophospholipase 1): enables, ISS; IBA; ISO; IEA
- Enpp2 (ectonucleotide pyrophosphatase/phosphodiesterase 2): enables, IDA PMID:21240269; IDA PMID:25596343; IBA; ISO; 1 more
- Abhd4 (abhydrolase domain containing 4): enables, IDA PMID:16818490; IBA
- Gdpd3 (glycerophosphodiester phosphodiesterase domain containing 3): enables, EXP PMID:25528375; IBA
- Cel (carboxyl ester lipase): enables, ISO
- Gde1 (glycerophosphodiester phosphodiesterase 1): enables, IDA PMID:25596343
- Abhd12 (abhydrolase domain containing 12): enables, IEA; ISO
- Lypla2 (lysophospholipase 2): enables, ISS; IBA; IEA; ISO
- Pla2g4b (phospholipase A2, group IVB (cytosolic)): enables, IDA (occurs in fibroblast) PMID:17293613; EXP PMID:20705608; IEA; ISO
- Gdpd1 (glycerophosphodiester phosphodiesterase domain containing 1): enables, EXP PMID:25528375; IDA PMID:25596343; IBA; IEA; 1 more
- Pnpla7 (patatin-like phospholipase domain containing 7): enables, EXP PMID:18086666; IDA PMID:28887301; IDA PMID:22326266; IEA; 1 more
- Plb1 (phospholipase B1): enables, IEA; ISS; IBA; ISO
- Pla2g4f (phospholipase A2, group IVF): enables, IDA (occurs in fibroblast) PMID:17293613

Genes annotated directly: enables, IEA; ISS; ISO (6):
- Aspg (asparaginase)
- Lipc (lipase C, hepatic type)
- Pla2g4a (phospholipase A2, group IVA (cytosolic, calcium-dependent))
- Pla2g4c (phospholipase A2, group IVC (cytosolic, calcium-independent))
- Pla2g6 (phospholipase A2, group VI)
- Pnpla8 (patatin-like phospholipase domain containing 8)

Shown not to apply (3):
- Alkbh5 (alkB homolog 5, RNA demethylase): enables, IDA PMID:16818490
- Pla2g15 (phospholipase A2, group XV): enables, IDA PMID:11790796
- Pnpla7 : enables, IDA PMID:22326266
